Disease: egg allergy
Species: Rattus norvegicus
Database: Rat Genome Database disease ontology annotations
Description: A food allergy that is an allergy or hypersensitivity to dietary substances from the yolk or whites of eggs, causing an overreaction of the immune system which may lead to severe physical symptoms.
Identifier: DOID:4377
Synonyms: allergy to eggs; egg allergies; egg hypersensitivities; egg hypersensitivity
Parent terms: is a food allergy
Evidence codes: ISO sequence orthology

Genes annotated directly (1):
- Il13 (interleukin 13): ISO PMID:19220774
